Curated Gene Ontology annotations of one organism
Evidence codes: EXP inferred from experiment; IDA direct assay; IMP mutant phenotype; ISS sequence or structural similarity

carbohydrate metabolic process (biological process, GO:0005975)
- OG2516_04129 (Protein O-GlcNAcase): involved in, IDA PMID:20863279

protein deglycosylation (biological process, GO:0006517)
- OG2516_04129: involved in, IMP PMID:20863279

[protein]-3-O-(N-acetyl-D-glucosaminyl)-L-serine/L-threonine O-N-acetyl-alpha-D-glucosaminase activity (molecular function, GO:0102571)
- OG2516_04129: enables, EXP PMID:20863279

beta-N-acetylglucosaminidase activity (molecular function, GO:0016231)
- OG2516_04129: enables, IDA PMID:20863279

magnesium ion binding (molecular function, GO:0000287)
- OG2516_05608 (D-galactonate dehydratase family member OG2516_05608): enables, ISS

Organism: Oceanicola granulosus HTCC2516
